Organism: Xenopus tropicalis
Source: Gene Ontology annotations
Aspect: biological process
Evidence codes: IBA biological aspect of ancestor; IEA electronic annotation

Genes annotated directly (3):
- mtrf1l: acts upstream of or within, IEA | involved in, IBA
- mrpl58 (mitochondrial ribosomal protein L58): involved in, IBA
- mtrf1: involved in, IBA

GO term: mitochondrial translational termination
The process resulting in the release of a polypeptide chain from the ribosome in a mitochondrion, usually in response to a termination codon (note that mitochondria use variants of the universal genetic code that differ between different taxa).
Identifier: GO:0070126
Synonyms: mitochondrial translation termination
Parent terms: is a translational termination; part of mitochondrial translation
